Organism: Canis lupus familiaris
Source: Gene Ontology annotations
Aspect: cellular component
Evidence codes: IBA biological aspect of ancestor; IEA electronic annotation

Genes annotated directly (4):
- A0A8I3PSC0: part of, IBA; IEA
- POLD2: part of, IEA
- POLD3: part of, IEA; IBA
- POLD4: part of, IBA; IEA

GO term: delta DNA polymerase complex
A multimeric DNA polymerase enzyme complex which differs in composition amongst species; in humans it is a heterotetramer of four subunits of approximately 125, 50, 68 and 12kDa, while in S. cerevisiae, it has three different subunits which form a heterotrimer, and the active enzyme is a dimer of this heterotrimer. Functions in DNA replication, mismatch repair and excision repair.
Identifier: GO:0043625
Synonyms: delta-DNA polymerase complex
Parent terms: is a DNA polymerase complex; is a nuclear protein-containing complex; part of nuclear replisome
